Organism: Homo sapiens
Source: Probes & Drugs

Targets (28):
- KDR (kinase insert domain receptor): biochemical pActivity 6.1
- PTK6 (protein tyrosine kinase 6): biochemical pActivity 6.2
- MAPK8 (mitogen-activated protein kinase 8): biochemical pActivity 6.5
- CSNK1G3 (casein kinase 1 gamma 3): biochemical pActivity 5.3
- SLK (STE20 like kinase): biochemical pActivity 5.2
- FRK (fyn related Src family tyrosine kinase): biochemical pActivity 6.4
- CSNK1G1 (casein kinase 1 gamma 1): biochemical pActivity 6.4
- MAPK14 (mitogen-activated protein kinase 14): inhibitor; biochemical pActivity 8.15; drug target
- PRKD3 (protein kinase D3): biochemical pActivity 6.3
- CSNK1E (casein kinase 1 epsilon): biochemical pActivity 6.97
- IKBKB (inhibitor of nuclear factor kappa B kinase subunit beta): biochemical pActivity 5.8
- MAPK11 (mitogen-activated protein kinase 11): inhibitor; biochemical pActivity 6.7
- MINK1 (misshapen like kinase 1): biochemical pActivity 7.0
- FLT4 (fms related receptor tyrosine kinase 4): biochemical pActivity 6.3
- CSNK1A1 (casein kinase 1 alpha 1): biochemical pActivity 7.0
- CSNK1D (casein kinase 1 delta): biochemical pActivity 7.36
- MAP4K4 (mitogen-activated protein kinase kinase kinase kinase 4): biochemical pActivity 7.6
- CSNK1G2 (casein kinase 1 gamma 2): biochemical pActivity 5.3
- PRKD2 (protein kinase D2): biochemical pActivity 5.8
- MAP3K20 (mitogen-activated protein kinase kinase kinase 20): biochemical pActivity 6.1
- MAP4K5 (mitogen-activated protein kinase kinase kinase kinase 5): biochemical pActivity 5.8
- EGFR (epidermal growth factor receptor): biochemical pActivity 6.7
- ERBB4 (erb-b2 receptor tyrosine kinase 4): biochemical pActivity 6.7
- MAPK12 (mitogen-activated protein kinase 12): cellular pActivity 6.62
- MAPK9 (mitogen-activated protein kinase 9): biochemical pActivity 7.0
- MAPK13 (mitogen-activated protein kinase 13): cellular pActivity 6.62
- ALK (ALK receptor tyrosine kinase): biochemical pActivity 5.9
- MAPK1 (mitogen-activated protein kinase 1): biochemical pActivity 8.15

Compound: TAK-715
